GO term: Arp2/3 complex-mediated actin nucleation
Species: Xenopus laevis
Database: Gene Ontology annotations
Description: The actin nucleation process in which actin monomers combine to form a new branch on the side of an existing actin filament; mediated by the Arp2/3 protein complex and its interaction with other proteins.
Identifier: GO:0034314
Synonyms: actin filament branch nucleation; branched actin filament nucleation
Parent terms: is a actin nucleation
Aspect: biological process
Evidence codes: IEA electronic annotation; ISS sequence or structural similarity

Genes annotated directly (1):
- washc1.L (WASH complex subunit 1 L homeolog): acts upstream of or within, IEA; ISS

Genes annotated directly: acts upstream of or within, IEA (9):
arpc1a.S arpc1b.L arpc1b.S arpc2.L arpc3.L arpc3.S arpc5.L arpc5l.L arpc5l.S
